mannosyl-oligosaccharide 1,2-alpha-mannosidase activity
Xenopus tropicalis, Gene Ontology annotations

Catalysis of the hydrolysis of the terminal (1->2)-linked alpha-D-mannose residues in an oligo-mannose oligosaccharide.

Identifier: GO:0004571
Parent terms: is a mannosyl-oligosaccharide mannosidase activity
Aspect: molecular function
Evidence codes: IBA biological aspect of ancestor; IEA electronic annotation

Genes annotated directly (2):
- edem1 (ER degradation enhancing alpha-mannosidase like protein 1): enables, IEA
- edem2 (ER degradation enhancer, mannosidase alpha-like 2): enables, IEA

Genes annotated directly: enables, IEA; IBA (5):
man1a1, edem3, man1b1, man1a2, man1c1
